Organism: Homo sapiens
Source: Enrichr library lncHUB lncRNA Co-Expression
Set type: genes whose expression correlates most with the named gene across public RNA-seq samples
Resource: https://amp.pharm.mssm.edu/lnchub/

Genes (100):
AFF1, APLP2, BBS12, BDH2, BEND7, BICC1, BIVM, CCDC148, CCDC198, CDH6, CLTRN, CNDP2, CNTN6, COQ9, CPVL, CREB5, CTSC, CYS1, DPP4, DRC11, DYNC2LI1, EVC, FLRT3, FRMD3, FRMD4B,
FZD1, GALNT11, GGT2P, GPRC5C, HAVCR1, HNF1B, IMPA2, IQUB, ITGB8, ITM2B, KANSL1L, KCNJ15, KCNJ16, KCP, KLHL36, LAMB1, LIAT1, LMBRD1, LRRK2, LYG1, MAPKAPK3, MET, MIEF2, MUC15, NEU1,
NPC2, OCIAD2, PAPLN, PAX8, PDF, PDZK1, PDZK1IP1, PKD2, PKHD1, PLPP3, PPP1R21, PREPL, PTCHD4, RBPMS, RCBTB2, RTL4, SFTA3, SHMT1, SIAE, SLC13A1, SLC16A4, SLC17A5, SLC22A2, SLC2A9, SLC3A1,
SLCO4C1, SNX1, SNX29, SNX5, SPRING1, SPTLC3, SULT1C4, TCTN1, TK2, TMEM243, TMEM252, TNFRSF10C, TNFRSF11B, TNFRSF12A, TNFSF12-TNFSF13, TNFSF13, TPCN1, TPK1, TPMT, TRABD2B, UGT2A3, VSTM4, WWC1, XPC, ZNF19

Gene list: LINC02471
